actin nucleation (GO:0045010)
Saccharomyces cerevisiae, YeastEnrichr library GO Biological Process 2018

Set type: genes annotated to a Gene Ontology biological process

Genes (9):
ARC18 BZZ1 ARP2 LAS17 ARP3 ARC15 ARC40 BNI1 ARC35
